Organism: Schizosaccharomyces pombe
Source: Gene Ontology annotations
Aspect: molecular function
Evidence codes: IMP mutant phenotype

Shown not to apply (1):
- SPOM_SPAC977.17 (MIP superfamily protein): enables, IMP PMID:16254446; IMP PMID:40629316

GO term: water channel activity
Enables the energy-independent facilitated diffusion of water through a transmembrane aqueous pore or channel.
Identifier: GO:0015250
Parent terms: is a water transmembrane transporter activity; is a channel activity
